Organism: Mus musculus
Source: Mouse Genome Informatics, Mammalian Phenotype annotations of single-gene genotypes

Genes whose perturbation gives this phenotype (1):
- Hdac2 (histone deacetylase 2): Hdac2<tm1Lex>/Hdac2<+> PMID:23696608

Phenotype: decreased susceptilbility to retina ischemic injury
less severe response, such as decreased incidence and/or size of necrotic tissue, to lack of adequate blood flow resulting from trauma or disease, to support the normal functioning of the retina compared to controls
Identifier: MP:0012050
Synonyms: decreased susceptilbility to retinal ischaemic injury; decreased susceptilbility to retinal ischemic injury
Parent terms: is a decreased susceptibility to injury; is a abnormal response to retina ischemic injury
